PMC10453069__F4
Homo sapiens, Harmonizome dataset PFOCR Pathway Figure Associations 2024

DNA repair pathways of DNA double-strand breaks (Pathway Figure Optical Character Recognition, )

Study: PMC10453069
Link: https://pfocr.wikipathways.org/figures/PMC10453069__F4.html
Set type: pathway
Association: protein-pathway associations extracted from figures in published literature
Measurement: association by literature curation

Genes (23):
NBN, RAD51, PALB2, FANCC, ATR, PARP1, POLQ, BLM, ATM, LIG3, MRE11, FANCF, RBBP8, RAD50, LIG4, FANCD2, BRCA1, WRN, FANCA, DCLRE1C, EXO1, BRCA2, TOPBP1
